IMPA1 (Homo sapiens): relations recorded in curated interaction databases

IMPA1 interacts with ACY1 (BioGRID) [PMID 35831314]; ARHGDIA (BioGRID) [PMID 26344197]; ATXN1 (IntAct) [PMID 32814053]; CALB1 (BioGRID/HPRD) [PMID 12176979]; CSNK1A1 (BioGRID) [PMID 27684187]; CYCS (BioGRID) [PMID 26344197]; DMWD (IntAct) [PMID 32814053]; DUT (BioGRID) [PMID 26344197]; E2F3 (IntAct) [PMID 22157815]; EIF6 (BioGRID) [PMID 26344197]; ELAVL1 (BioGRID) [PMID 19322201]; HTT (IntAct/BioGRID) [PMID 10441327, 32814053]; IMPA2 (IntAct/BioGRID) [PMID 25416956, 26344197, 32296183, 35271311]; ISCU (BioGRID) [PMID 26344197]; METTL18 (BioGRID) [PMID 33961781]; NTRK1 (BioGRID) [PMID 25921289]; NUDT9 (BioGRID) [PMID 26344197]; NXF1 (BioGRID) [PMID 21965294]; PGLS (BioGRID) [PMID 26344197]; PHB1 (BioGRID) [PMID 27025967]; PHPT1 (BioGRID) [PMID 26344197]; S100B (BioGRID) [PMID 19593677]; SCPEP1 (BioGRID) [PMID 26344197]; SIRT1 (BioGRID) [PMID 33961781]; SPRED1 (IntAct) [PMID 32814053].
IMPA1 interacts with TAF1 (BIND) [PMID 12808131]; TAGLN (IntAct) [PMID 32774160]; TRIM67 (BioGRID) [PMID 36215168]; TXN (BioGRID) [PMID 26344197]; UGDH (BioGRID) [PMID 26344197]; VCP (BioGRID) [PMID 29540532]; ZRANB1 (BioGRID) [PMID 35944360].